Organism: Drosophila melanogaster
Source: Gene Ontology annotations
Aspect: cellular component
Evidence codes: ISS sequence or structural similarity

Genes annotated directly (1):
- klg (klingon): located in, ISS PMID:9043060

Further genes annotated to more specific terms (43):
- Abl (Abl tyrosine kinase)
- alpha-Cat (alpha Catenin)
- Apc (APC-like)
- Apc2 (Adenomatous polyposis coli 2)
- arm (armadillo)
- CadN2 (Cadherin-N2)
- CG17760 (uncharacterized protein)
- CG30054 (uncharacterized protein)
- CG43324 (uncharacterized protein)
- cos (costa)
- cta (concertina)
- Eps-15 (Epidermal growth factor receptor pathway substrate clone 15)
- FER (FER tyrosine kinase)
- Fkbp59 (FK506-binding protein 59kD)
- fu (fused)
- Galphaf (G protein alpha subunit f)
- Galphai (G protein alpha subunit i)
- Galphao (G protein alpha subunit o)
- Galphaq (G protein alpha subunit q)
- Galphas (G protein alpha subunit s)
- Gbeta13F (G protein beta subunit 13F)
- Gbeta5 (G protein beta subunit 5)
- Gbeta76C (G protein beta subunit 76C)
- Ggamma1 (G protein gamma subunit 1)
- Ggamma30A (G protein gamma subunit 30A)
- inaC (inactivation no afterpotential C)
- inaD (inactivation no afterpotential D)
- inaF-B (inaF-B)
- kmr (kramer)
- lap (like-AP180)
- mbc (myoblast city)
- Moe (Moesin)
- ninaC (neither inactivation nor afterpotential C)
- ninaE (neither inactivation nor afterpotential E)
- norpA (no receptor potential A)
- Rop (Ras opposite)
- shg (shotgun)
- Sos (Son of sevenless)
- Spt (Spitting Image)
- Sry-alpha (Serendipity alpha)
- trio (trio)
- trp (transient receptor potential)
- trpl (transient receptor potential-like)

GO term: extrinsic component of plasma membrane
The component of a plasma membrane consisting of gene products and protein complexes that are loosely bound to one of its surfaces, but not integrated into the hydrophobic region.
Identifier: GO:0019897
Synonyms: extrinsic to plasma membrane; peripheral plasma membrane protein
Parent terms: is a extrinsic component of membrane; part of plasma membrane
Child terms with annotated genes: inaD signaling complex (10); catenin complex (8); extrinsic component of cytoplasmic side of plasma membrane (24); extrinsic component of synaptic membrane (2)
